Gene list: PMC4636226-pone.0141171.s004.xls-Genes Down mRNA-Unnamed 16
Species: Homo sapiens
Database: Enrichr library Rummagene signatures
Study: PMC4636226
Set type: gene sets mined from supplementary tables of open-access papers
Resource: https://rummagene.com/

Labelled down (388):
ABCA7, ABCF3, ABCG1, ABHD17B, ACIN1, ACTN1, ADPRS, AHCTF1, AKAP8, ANAPC2, ANKRD12, ANKRD13D, AP1G1, ARFGAP1, ARHGEF18, ARHGEF7, ARID4B, ARID5A, ARIH1, ARRDC2, ATG16L1, ATG4D, ATG9A, ATP13A1, ATP2B1,
ATXN1L, ATXN7, BACH2, BCL3, BCL9L, BMAL1, BRD1, CARMIL2, CCNL1, CCNL2, CCNT1, CCR4, CCR7, CD5, CD83, CDK10, CDK11A, CDK11B, CDK16, CDKN1A, CELF1, CELF2, CEMIP2, CHD1, CHD2,
CHERP, CIRSR, CLASRP, CLK1, CLK4, CNOT6L, COG1, COG3, COQ8A, CORO7, CREBBP, CREM, CRNKL1, CRY2, CRYBG1, CSNK1D, CSRNP1, CTC1, CTLA4, CXCR3, CXCR4, DBF4, DCAF8, DCTN4, DCTN6,
DDIT4, DDX56, DDX6, DGKA, DGKD, DHRS3, DHX30, DHX36, DHX38, DIS3L2, DMTF1, DPH1, DUS3L, DUSP5, EDC4, EEIG1, EIF1B, EIF2AK3, EIF2B5, EIF5, EML4, ETF1, EZR, FAM177A1, FAM193B,
FAM76B, FANCA, FASN, FASTKD4, FBXO33, FCER1A, FHIP2B, FLYWCH1, FNBP4, FOSL2, FOXK1, FOXP1, FRAT1, FRYL, FTH1, FURIN, FZR1, GABARAPL1, GABARAPL3, GADD45A, GADD45B, GET4, GGA3, GIGYF2, GMEB2,
GPCPD1, GPR132, GPR18, GPR183, GSPT1, GTF3C1, HBP1, HDAC10, HECTD1, HIF1A, HIP1R, HLA-DQB1, HLA-DQB2, HLA-DRA, HNRNPH1, HSPA9, ICOS, IFNGR1, IFRD1, IKZF5, IL11RA, IP6K1, IQSEC1, IRF2BP2, IRS2,
JMJD1C, JMJD6, JOSD1, JUN, JUNB, JUND, KANSL2, KDM2A, KDM3A, KDM3B, KDM6B, KHNYN, KLF16, KLF2, KMT2D, LEPROTL1, LFNG, LIMK2, LMBR1L, LPAR2, LRIG1, LSG1, LUC7L, LYPD3, MAFK,
MAN2C1, MAP2K7, MAPK8IP3, MAU2, MED13L, MED17, MEF2D, MEPCE, METRNL, METTL16, MFSD11, MIDEAS, MIDN, MRPL38, MTFP1, MTMR6, MUTYH, MYO15B, NAA16, NAXD, NDST2, NECAP1, NEMF, NFE2L2, NFKB2,
NFKBIZ, NFRKB, NIPBL, NLRP1, NOL11, NOP2, NOP58, NR1H2, NR4A1, NR4A2, NUP153, NXF1, OGA, OGT, OSER1, OSM, PAN3, PDE4B, PDE4D, PDP1, PER1, PFKFB3, PGGHG, PGRMC2, PHF12,
PHF3, PHRF1, PIK3CD, PIK3IP1, PIK3R1, PIM3, PIP4P1, PKD1, PLA2G6, PLCD1, PLCG1, PLEKHA2, PLK3, PNPLA8, POLR3E, PPAN, PPAN-P2RY11, PPP1CB, PPP1R16B, PPP1R35, PPP4R3A, PRP4K, PRPF38B, PRRC2C, PTGER4,
PTP4A1, PWP2, QRICH1, RAB11FIP4, RAB30, RAB8B, RABGGTA, RANBP2, RANGAP1, RASGRP2, RB1CC1, RBBP6, RBM25, RBM38, RBM39, RBM5, RELA, RERE, REXO1, RFC1, RGCC, RGS1, RGS2, RHOT2, RNF125,
RNF166, RNF44, RNMT, RSRC2, S1PR1, SAMSN1, SART3, SBNO2, SC5D, SDCBP, SEC14L2, SELENOK, SELENOO, SERINC5, SESN1, SETD1B, SF1, SFI1, SFPQ, SFXN1, SGSM2, SIK1, SIRAL2, SLA, SLC12A6,
SLC12A7, SLC16A3, SLC20A1, SLC2A14, SLC2A3, SLC5A6, SLC7A5, SLC8B1, SMAD4, SMAD7, SMNDC1, SMPD4, SOCS1, SOCS3, SPPL2B, SREBF1, SREK1, SRRM1, SRRM2, SRRT, SRSF11, SRSF2, SRSF6, SRSF7, SUN1,
SUPV3L1, SYAP1, TAMALIN, TBC1D10A, TCP11L2, TENT5C, TFIP11, TGIF1, TGIF2, THAP7, THRA, THRAP3, TIPARP, TMEM259, TMEM63A, TNFAIP3, TNFRSF10A, TNFRSF10B, TNFRSF10C, TNFRSF10D, TNFRSF25, TNRC18, TOE1, TP53BP2, TPCN1,
TRABD, TRAF1, TRAPPC14, TRMU, TUBA4A, TUBGCP6, TUT4, TXNRD2, UHRF2, UPF1, USF1, USP11, USP20, USP3, USP36, VIRMA, VPS37B, WDR33, WDR48, WDR74, WHAMM, XAB2, YJU2B, YPEL5, ZBTB17,
ZBTB18, ZBTB7A, ZC3H12A, ZC3H12D, ZC3H18, ZFP36, ZFYVE27, ZNF274, ZNF276, ZNF395, ZNF830, ZSCAN18, ZSCAN25
